Organism: Homo sapiens
Source: miEAA, NPInter precursor

microRNAs (3):
hsa-mir-181d hsa-mir-194-2 hsa-mir-181c

microRNA set: NONHSAG033209
